Organism: Canis lupus familiaris
Source: Gene Ontology annotations
Aspect: biological process
Evidence codes: IEA electronic annotation; ISS sequence or structural similarity

Genes annotated directly (2):
- FUT9 (fucosyltransferase 9): involved in, ISS; IEA
- POFUT3 (protein O-fucosyltransferase 3): involved in, IEA; ISS

GO term: neuronal stem cell division
The self-renewing division of a neuronal stem cell.
Identifier: GO:0036445
Synonyms: NSC division
Parent terms: is a somatic stem cell division
